# immunodeficiency 81

Organism: Mus musculus
Source: Alliance of Genome Resources disease annotations
Evidence codes: IEA electronic annotation

A primary immunodeficiency disease that is characterized by highly variable phenotype that may include both immunodeficiency with recurrent infections, including bacterial and fungal infections, as well as autoimmune features, including autoimmune hemolytic anemia, pancytopenia, thrombocytopenia, and inflammatory bowel disease and that has material basis in homozygous or compound heterozygous mutation in the SLP76 gene on chromosome 5q33.

Associated genes (1):
- Lcp2 (lymphocyte cytosolic protein 2): implicated via orthology, IEA based on LCP2 (Hsa)

Identifier: DOID:0061052
Synonyms: IMD81
Parent terms: is a autosomal recessive disease; is a primary immunodeficiency disease
